Organism: Homo sapiens
Source: TransmiR v3, literature

Activated microRNAs (19):
- hsa-mir-509: PMID 20705240
- hsa-mir-27a: feedback loop; PMID 18508316
- hsa-mir-21: feedback loop; PMID 20705240, 22960625
- hsa-mir-145: PMID 26165705
- hsa-mir-224: PMID 20118412
- hsa-mir-181b-2: PMID 20023698
- hsa-mir-217: PMID 19543271
- hsa-mir-146a: feedback loop; PMID 20375304
- hsa-mir-424: PMID 25266660
- hsa-mir-433: PMID 25750628
- hsa-mir-503: PMID 25266660
- hsa-mir-143: PMID 21673106
- hsa-mir-155: PMID 18794355
- hsa-mir-421: PMID 20705240
- hsa-mir-23a: PMID 18508316
- hsa-mir-199a: PMID 20705240, 23459460
- hsa-mir-216a: PMID 19543271
- hsa-mir-181b-1: PMID 20023698
- hsa-mir-215: PMID 20705240

Repressed microRNAs (11):
- hsa-let-7d: PMID 20395557
- hsa-mir-122: PMID 25909171
- hsa-mir-141: PMID 18698484
- hsa-mir-192: PMID 22264233
- hsa-mir-194: PMID 22264233
- hsa-mir-200a: PMID 18698484
- hsa-mir-200b: PMID 18698484
- hsa-mir-200c: PMID 18698484
- hsa-mir-205: PMID 18698484
- hsa-mir-29a: PMID 20201077
- hsa-mir-429: PMID 18698484

microRNAs reported both ways (1):
- hsa-mir-24: PMID 18508316, 20019669, 18353861

Transcription factor: TGFB1 (transforming growth factor beta 1)
